HCC-2998 cell
Homo sapiens, Enrichr library Tissue Protein Expression from ProteomicsDB

Set type: proteins with high abundance in a cell line or tissue by mass spectrometry
Resource: https://www.proteomicsdb.org/

Genes (301):
ABCC8, ACSL5, ACSL6, ADAM19, ADGRG7, AFG1L, AGBL1, AIM2, ALPK3, ANKRD13C-DT, ANKRD27, ANKRD33, ANKRD45, ANXA13, APH1A, ATF3, ATP1B4, ATP8B1, B3GNT5, BARX1, BCL2L15, BEST1, BMAL2, BMP15, BRI3,
BRIP1, C14orf119, C2orf72, C3orf38, CABLES1, CABS1, CADM3, CADPS, CARMIL2, CASD1, CCDC102A, CCDC112, CCDC14, CCNE1, CDCA4, CDH17, CDK10, CDS1, CEP128, CFAP298, CFHR5, CHD9, CHSY1, CLDN7, CNKSR1,
CNTRL, COL28A1, COX18, CSRNP3, CYB561D1, CYP21A2, DALRD3, DAZL, DCT, DDC, DDR2, DIPK2A, DIS3L, DISC1, DNAH7, DNAH9, DNAJC30, DPEP1, DPH1, EBAG9, ECE2, ECT2L, EDN3, EEPD1, EFCAB7,
EHMT1, ELOVL6, ENTR1, EPHA3, EPS8L3, EPSTI1, ERCC5, ERMN, ESCO1, ESS2, FABP2, FAM117B, FAM120B, FAM182A, FAM187A, FANCC, FAT1, FBXL15, FGF11, FIRRM, FMNL3, FNIP2, FRMPD2, FSAF1, GABRP,
GATA6, GCNT1, GCNT3, GHRH, GLP1R, GP2, GPA33, GPR143, GPR155, GPR39, GRB10, GRK4, GSDMB, GSTCD, HACE1, HAUS7, HDAC5, HEPH, HLA-DQB2, HMGCR, HNF1A, HPD, HPDL, HTRA4, IFI27,
IFIH1, IFIT2, IFNGR1, IGSF1, IKBKE-AS1, IL23R, IMPG1, INTS15, ITGAE, ITPRIPL1, ITPRIPL2, JUND, KASH5, KBTBD11, KCTD3, KDM3A, KIF19, KRT20, KRT72, KRTAP19-7, KRTAP2-4, KRTAP4-1, LAMB4, LEPROT, LGALS4,
LINC00313, LINC00479, LPAR2, LRRN1, LZTS2, MACC1, MAD2L1BP, MAGEF1, MAP3K11, MAP3K3, MAPK11, MCF2L, MCM10, MCRS1, MEX3A, MFSD12, MGAT3, MICAL2, MLANA, MPND, MPV17L2, MTSS1, MTUS2, MUC13, MUC17,
MUC19, MYF6, MYL12A, MYL12B, MYO15A, MYO9A, NBEAL1, NINL, NKX6-2, NOL4, NPHP1, NR1I3, OAS1, OR2AJ1, OTOF, P4HTM, PAFAH2, PAPPA2, PARD3B, PCDHGB2, PCDHGB5, PCLO, PDSS1, PFN3, PICK1,
PIGB, PIGN, PKD1L2, PLA2G12A, PLEK2, PLEKHA6, PLPP2, PLVAP, POLG2, PPP4R4, PRADC1, PRAM1, PRR9, PRRT2, PTGS2, PTPRH, RAB19, RAPGEFL1, RBM45, RBP3, RELN, REM2, RNF5, RWDD3, SAXO1,
SCG3, SCN11A, SDCBP2, SERPINI1, SFTA3, SH2D5, SIGIRR, SINHCAF, SLC24A5, SLC35A3, SLC35B3, SLC35D3, SLC38A5, SLC39A4, SLC44A4, SLC5A7, SLC6A6, SOWAHB, SPMIP2, SPRY1, STAP2, SVOP, SYDE2, TBC1D16, TBKBP1,
TEAD1, TERB2, TESK2, TGFB3, TIPE2, TJP3, TLCD3A, TMEM161B, TMEM168, TMEM270, TMEM39B, TMEM45B, TMEM50A, TMEM62, TMPPE, TNFRSF10B, TOP3B, TOPAZ1, TPCN1, TRDN, TRHDE, TRIM16, TRPM4, TTLL11, TXK,
TYRO3, UGT1A1, UGT1A6, ULBP2, UNKL, USH1C, VAV1, VIL1, VILL, VRTN, VSTM4, ZBTB49, ZCWPW1, ZDHHC20, ZDHHC21, ZNF117, ZNF222, ZNF233, ZNF271P, ZNF311, ZNF561, ZNF644, ZNF670, ZNF778, ZNF85,
ZRANB1
